# ZNF648 (zinc finger protein 648)

Organism: Homo sapiens
Source: ChEA3 tissue library, muscle
Content: genes co-expressed with the factor in samples of this tissue

Co-expressed genes (300):
TMEM182, L2HGDH, ACSM2B, STARD8, ADAM7, BNIP3P41, GABRR3, ADGRG4, CFHR5, GOLGA8CP, RAB6C-AS1, MED9, SLC9A4, MORC1, RP1-274L7.4, TDRD15, GS1-54N10.1, AMER2, C4orf36, SCML4, ADAM2, GABRG1, GRAMD4P3, SERPINI2, COL6A5,
ANKRD20A3P, GXYLT1P4, LRTM3, MGAT4D, AC008565.1, HAUS6P2, PARP15, ORC4, RP11-241F15.3, ZNF355P, CYSLTR1, AC105342.1, GRM5, RP11-166J5.1, FOXD4L5, ABCC13, TCEANC2, ANKRD20A8P, AKR1B10P2, CAPS2, ACTR3BP2, KPNA5, PIWIL1, CCDC73, GOLGA8J,
RP11-698E18.1, MORC4, WDPCP, DLGAP2, OPRM1, CFAP54, TMPRSS3, PON3, GADL1, OTP, REDIC1, RP11-341D18.2, DCDC1, FTO, HTN1, ANKRD30BP2, MUC7, CNGB3, ASTN2, ZSCAN30, TAF1L, SLCO1A2, TMEM192, CFHR4, ANKRD31,
USP17L11, FBXO48, METTL21A, BLOC1S6, DACH2, TESPA1, RP3-428A13.1, ZNF519, TBC1D8B, MRE11P1, ADAM18, XKR9, DDX53, ANKRD36BP2, LDHAL6CP, INO80C, ROCK1P1, SLC15A5, ASB3, PCSK5, CDH7, FRK, TENT5D, TMEM45A, FAM241A,
MIPOL1, RP11-626K17.5, OR2H1, HHLA1, ETFB, UGT8, C1orf141, ZNF101P1, TOGARAM2, SLC17A6, TMEM212, BAGE2, RP11-574M7.1, AKR1B15, REXO1L1P, ZNF72BP, ZNF804B, HTR2C, CSMD3, RP4-791C19.1, OPHN1, CNTNAP3P1, OR4A14P, PPIAL4G, FGF13,
TOPAZ1, DNAH8, TCP10L3, TPTE, SPATA31D5P, ADAMTSL3, HERC2P8, CTD-2311M21.2, SULT1B1, CHIAP2, FAM228B, KSR2, RP11-153M7.3, CTD-2651B20.4, SAGE4P, ST18, KLRD1, C18orf63, EXD1, VN1R7P, GLIPR1L2, OR11A1, CH17-125A10.1, HRG, HERC2P5,
ATP5MGL, GXYLT1P3, GNRHR2, KMO, ANKEF1, ARHGAP42P5, PXMP4, AL023806.1, RP11-1134I14.2, IGFL4, MAB21L3, FSIP2, CCDC125, ZNF670-ZNF695, HTN3, PHKBP1, ATP9B, OR4F17, ZNF471, GABRG3, DCAF4L2, RP11-448K10.1, EYS, PCDHA4, SALL1P1,
RP11-536C10.3, RNF17, CTD-2014N11.2, CFAP69, KYNU, MTCO1P1, CHST9, CLLU1, MGAT4C, DSG4, SLCO1B1, MC2R, SKINT1L, XRCC2, RAD51AP2, AP002962.1, ZKSCAN3, CDC27P1, CYB5R4, CTD-2554C21.2, AC008072.1, STK33, RP11-342F21.1, RP11-189G24.2, ARHGAP42P1,
PACRGL, STPG2, CFAP65, RP11-64C12.3, RASEF, CCDC122, ST8SIA3, USH2A, SRRM4, KCNV1, FAM47E, EFCAB3, EFCAB6, SPC25, TMCO5A, KIAA1328, AC073065.3, CYB5R5, ZC3H11D, GNGT1, UNC80, RSU1P2, ELAVL4, GPR12, CDC27P3,
HLA-DQA1, BRS3, ROPN1, ABCA13, CCDC169, GRIN2B, GOLGA6A, RPAP2, MTND1P10, RP11-10O17.1, RNASE9, GRM4, NIBAN3, RGS13, OFCC1, SLITRK2, DYNAP, GRID2, NOS2P3, CLEC12B, RP11-629F19.1, CYP3A5, MYT1L, ZNF519P1, ODF2L,
GALNTL5, RP11-308D16.2, MOBP, BOD1L2, C5orf47, SLC17A3, PIK3C2G, G6PC2, RP11-557C9.1, FAM9B, WHAMMP2, RNF125, CACNA1E, THUMPD1, MRPS5, FAM135B, ADH4, ZDHHC15, CTC-499B15.1, SLAMF7, AJAP1, ACSM2A, SLC19A4P, RDH16, TTC7B,
PLA2G4D, RP11-407P18.1, ATP10B, RP5-1000K24.2, CCDC148, UGT2A1, TRAPPC3L, SHISA9, ANXA13, FRRS1L, RP11-1E11.2, PAK5, MTO1, ACBD7, RFX4, PABPC1P12, IYD, DNTTIP2, C4BPB, CPXCR1, GSTO2, INTU, GK2, EPPIN, CCDC30
